Organism: Homo sapiens
Source: CellMarker 2.0
Tissue: Skin
Condition: Cutaneous Squamous Cell Carcinoma

Marker genes (2):
- CDKN2A (cyclin dependent kinase inhibitor 2A): experiment (PMID 34934042)
- KRT6A (keratin 6A): experiment (PMID 34934042)

Cell type: Cutaneous squamous cell carcinoma (cSCC)cell, Skin, Cutaneous Squamous Cell Carcinoma
Papers: Single-cell transcriptomic analysis reveals the critical molecular pattern of UV-induced cutaneous squamous cell carcinoma. Cell death & disease 2021 (PMID 34934042)
